Organism: Homo sapiens
Source: miEAA, GO Annotations indirect mature

microRNAs (465):
hsa-let-7a-5p, hsa-let-7b-5p, hsa-let-7c-3p, hsa-miR-101-3p, hsa-miR-105-5p, hsa-miR-106a-5p, hsa-miR-106b-5p, hsa-miR-10a-5p, hsa-miR-1180-3p, hsa-miR-1203, hsa-miR-1205, hsa-miR-1227-5p, hsa-miR-1233-5p, hsa-miR-1234-3p, hsa-miR-124-3p, hsa-miR-1245b-3p, hsa-miR-1247-3p, hsa-miR-125a-3p, hsa-miR-1266-5p, hsa-miR-127-3p, hsa-miR-1273h-5p, hsa-miR-128-1-5p, hsa-miR-128-2-5p, hsa-miR-128-3p, hsa-miR-1294,
hsa-miR-1295b-5p, hsa-miR-1301-5p, hsa-miR-1304-5p, hsa-miR-1307-3p, hsa-miR-130b-5p, hsa-miR-136-5p, hsa-miR-140-3p, hsa-miR-143-5p, hsa-miR-144-3p, hsa-miR-1468-3p, hsa-miR-148a-5p, hsa-miR-149-3p, hsa-miR-149-5p, hsa-miR-150-5p, hsa-miR-155-5p, hsa-miR-1587, hsa-miR-15a-5p, hsa-miR-15b-5p, hsa-miR-16-5p, hsa-miR-17-5p, hsa-miR-181a-5p, hsa-miR-181b-2-3p, hsa-miR-181b-3p, hsa-miR-1827, hsa-miR-183-5p,
hsa-miR-185-3p, hsa-miR-186-3p, hsa-miR-186-5p, hsa-miR-18a-3p, hsa-miR-1908-5p, hsa-miR-1909-3p, hsa-miR-190a-3p, hsa-miR-1910-3p, hsa-miR-1912-3p, hsa-miR-1914-3p, hsa-miR-193b-3p, hsa-miR-194-3p, hsa-miR-195-5p, hsa-miR-196a-5p, hsa-miR-197-3p, hsa-miR-203b-3p, hsa-miR-20a-5p, hsa-miR-20b-5p, hsa-miR-21-5p, hsa-miR-210-3p, hsa-miR-211-3p, hsa-miR-2110, hsa-miR-2114-3p, hsa-miR-2116-5p, hsa-miR-215-3p,
hsa-miR-218-5p, hsa-miR-22-5p, hsa-miR-221-3p, hsa-miR-2276-3p, hsa-miR-2355-3p, hsa-miR-23a-3p, hsa-miR-23a-5p, hsa-miR-23b-5p, hsa-miR-24-3p, hsa-miR-2467-3p, hsa-miR-2467-5p, hsa-miR-25-5p, hsa-miR-26b-5p, hsa-miR-28-5p, hsa-miR-29a-3p, hsa-miR-29b-3p, hsa-miR-300, hsa-miR-302a-3p, hsa-miR-302b-3p, hsa-miR-302c-3p, hsa-miR-302d-3p, hsa-miR-302e, hsa-miR-30b-3p, hsa-miR-30b-5p, hsa-miR-3119,
hsa-miR-3120-3p, hsa-miR-3135b, hsa-miR-3136-5p, hsa-miR-3138, hsa-miR-3139, hsa-miR-3147, hsa-miR-3148, hsa-miR-3151-5p, hsa-miR-3154, hsa-miR-3180, hsa-miR-3180-3p, hsa-miR-3182, hsa-miR-3183, hsa-miR-3186-3p, hsa-miR-3187-3p, hsa-miR-3188, hsa-miR-3192-5p, hsa-miR-3194-3p, hsa-miR-3196, hsa-miR-320a-3p, hsa-miR-335-5p, hsa-miR-340-5p, hsa-miR-342-5p, hsa-miR-34a-5p, hsa-miR-34c-5p,
hsa-miR-3609, hsa-miR-3612, hsa-miR-3613-3p, hsa-miR-3620-5p, hsa-miR-3652, hsa-miR-365a-3p, hsa-miR-365b-3p, hsa-miR-3663-5p, hsa-miR-3670, hsa-miR-3672, hsa-miR-3678-3p, hsa-miR-3680-3p, hsa-miR-3689a-3p, hsa-miR-3689b-3p, hsa-miR-3689c, hsa-miR-3689d, hsa-miR-369-3p, hsa-miR-3714, hsa-miR-371a-5p, hsa-miR-371b-5p, hsa-miR-372-3p, hsa-miR-372-5p, hsa-miR-373-3p, hsa-miR-373-5p, hsa-miR-374a-5p,
hsa-miR-374b-3p, hsa-miR-374c-5p, hsa-miR-377-3p, hsa-miR-381-3p, hsa-miR-383-3p, hsa-miR-3915, hsa-miR-3928-3p, hsa-miR-3929, hsa-miR-3936, hsa-miR-3942-3p, hsa-miR-3944-5p, hsa-miR-3973, hsa-miR-3975, hsa-miR-421, hsa-miR-424-5p, hsa-miR-4251, hsa-miR-4252, hsa-miR-4255, hsa-miR-4260, hsa-miR-4265, hsa-miR-4266, hsa-miR-4270, hsa-miR-4271, hsa-miR-4277, hsa-miR-4282,
hsa-miR-4283, hsa-miR-4284, hsa-miR-4296, hsa-miR-4302, hsa-miR-4303, hsa-miR-4311, hsa-miR-4316, hsa-miR-4322, hsa-miR-4329, hsa-miR-433-5p, hsa-miR-4330, hsa-miR-4420, hsa-miR-4425, hsa-miR-4430, hsa-miR-4435, hsa-miR-4439, hsa-miR-4441, hsa-miR-4462, hsa-miR-4467, hsa-miR-4478, hsa-miR-4480, hsa-miR-4489, hsa-miR-4492, hsa-miR-4498, hsa-miR-449a,
hsa-miR-449b-5p, hsa-miR-450b-5p, hsa-miR-4518, hsa-miR-4519, hsa-miR-452-5p, hsa-miR-4524a-5p, hsa-miR-4524b-5p, hsa-miR-4537, hsa-miR-455-3p, hsa-miR-4634, hsa-miR-4638-5p, hsa-miR-4643, hsa-miR-4656, hsa-miR-4659a-3p, hsa-miR-4659b-3p, hsa-miR-4664-5p, hsa-miR-4666b, hsa-miR-4667-5p, hsa-miR-4668-5p, hsa-miR-4671-5p, hsa-miR-4675, hsa-miR-4676-3p, hsa-miR-4677-5p, hsa-miR-4680-5p, hsa-miR-4684-3p,
hsa-miR-4693-3p, hsa-miR-4695-5p, hsa-miR-4698, hsa-miR-4699-3p, hsa-miR-4700-5p, hsa-miR-4701-5p, hsa-miR-4707-3p, hsa-miR-4708-3p, hsa-miR-4711-3p, hsa-miR-4717-3p, hsa-miR-4722-3p, hsa-miR-4723-3p, hsa-miR-4725-3p, hsa-miR-4728-5p, hsa-miR-4731-5p, hsa-miR-4738-3p, hsa-miR-4738-5p, hsa-miR-4741, hsa-miR-4746-3p, hsa-miR-4747-5p, hsa-miR-4752, hsa-miR-4760-3p, hsa-miR-4766-5p, hsa-miR-4767, hsa-miR-4768-3p,
hsa-miR-4786-5p, hsa-miR-4789-3p, hsa-miR-4800-5p, hsa-miR-4802-3p, hsa-miR-4802-5p, hsa-miR-484, hsa-miR-485-5p, hsa-miR-486-3p, hsa-miR-489-3p, hsa-miR-497-5p, hsa-miR-5001-3p, hsa-miR-5001-5p, hsa-miR-5002-3p, hsa-miR-5002-5p, hsa-miR-5011-5p, hsa-miR-503-5p, hsa-miR-504-3p, hsa-miR-507, hsa-miR-5089-5p, hsa-miR-510-5p, hsa-miR-5100, hsa-miR-512-3p, hsa-miR-518a-5p, hsa-miR-5196-5p, hsa-miR-519d-3p,
hsa-miR-520a-3p, hsa-miR-520b-3p, hsa-miR-520c-3p, hsa-miR-520d-3p, hsa-miR-520d-5p, hsa-miR-520e-3p, hsa-miR-520g-3p, hsa-miR-520h, hsa-miR-524-3p, hsa-miR-524-5p, hsa-miR-525-3p, hsa-miR-526b-3p, hsa-miR-526b-5p, hsa-miR-527, hsa-miR-548aa, hsa-miR-548ac, hsa-miR-548ae-3p, hsa-miR-548ah-3p, hsa-miR-548ah-5p, hsa-miR-548aj-3p, hsa-miR-548aj-5p, hsa-miR-548am-3p, hsa-miR-548ao-3p, hsa-miR-548ap-3p, hsa-miR-548aq-3p,
hsa-miR-548at-3p, hsa-miR-548aw, hsa-miR-548ay-3p, hsa-miR-548bb-3p, hsa-miR-548d-3p, hsa-miR-548f-5p, hsa-miR-548g-5p, hsa-miR-548h-3p, hsa-miR-548j-3p, hsa-miR-548l, hsa-miR-548n, hsa-miR-548p, hsa-miR-548s, hsa-miR-548t-3p, hsa-miR-548x-3p, hsa-miR-548x-5p, hsa-miR-548z, hsa-miR-552-3p, hsa-miR-557, hsa-miR-558, hsa-miR-5582-5p, hsa-miR-5584-3p, hsa-miR-5589-5p, hsa-miR-564, hsa-miR-5693,
hsa-miR-5701, hsa-miR-574-5p, hsa-miR-582-5p, hsa-miR-583, hsa-miR-584-3p, hsa-miR-588, hsa-miR-590-3p, hsa-miR-604, hsa-miR-605-3p, hsa-miR-6078, hsa-miR-6081, hsa-miR-6131, hsa-miR-6132, hsa-miR-6134, hsa-miR-614, hsa-miR-615-3p, hsa-miR-616-5p, hsa-miR-619-5p, hsa-miR-627-3p, hsa-miR-642a-5p, hsa-miR-646, hsa-miR-647, hsa-miR-6499-3p, hsa-miR-650, hsa-miR-6502-5p,
hsa-miR-6504-3p, hsa-miR-6505-5p, hsa-miR-6506-5p, hsa-miR-6507-3p, hsa-miR-6508-5p, hsa-miR-651-3p, hsa-miR-651-5p, hsa-miR-6511a-3p, hsa-miR-6511a-5p, hsa-miR-6511b-3p, hsa-miR-6515-3p, hsa-miR-6516-5p, hsa-miR-653-3p, hsa-miR-655-3p, hsa-miR-656-3p, hsa-miR-661, hsa-miR-663a, hsa-miR-664a-3p, hsa-miR-665, hsa-miR-6722-3p, hsa-miR-6727-3p, hsa-miR-6729-3p, hsa-miR-6741-3p, hsa-miR-6754-5p, hsa-miR-676-3p,
hsa-miR-6760-3p, hsa-miR-6761-5p, hsa-miR-6762-3p, hsa-miR-6765-5p, hsa-miR-6768-5p, hsa-miR-6769b-3p, hsa-miR-6770-5p, hsa-miR-6773-3p, hsa-miR-6778-3p, hsa-miR-6778-5p, hsa-miR-6779-5p, hsa-miR-6780a-5p, hsa-miR-6780b-5p, hsa-miR-6781-5p, hsa-miR-6785-5p, hsa-miR-6787-5p, hsa-miR-6790-3p, hsa-miR-6791-3p, hsa-miR-6793-3p, hsa-miR-6793-5p, hsa-miR-6796-3p, hsa-miR-6799-5p, hsa-miR-6804-5p, hsa-miR-6807-5p, hsa-miR-6809-5p,
hsa-miR-6812-3p, hsa-miR-6814-3p, hsa-miR-6816-5p, hsa-miR-6820-5p, hsa-miR-6821-3p, hsa-miR-6823-3p, hsa-miR-6826-5p, hsa-miR-6829-3p, hsa-miR-6829-5p, hsa-miR-6833-5p, hsa-miR-6836-3p, hsa-miR-6836-5p, hsa-miR-6838-5p, hsa-miR-6842-3p, hsa-miR-6843-3p, hsa-miR-6847-5p, hsa-miR-6848-3p, hsa-miR-6851-5p, hsa-miR-6853-5p, hsa-miR-6864-3p, hsa-miR-6867-3p, hsa-miR-6867-5p, hsa-miR-6870-3p, hsa-miR-6872-5p, hsa-miR-6875-3p,
hsa-miR-6883-5p, hsa-miR-6884-5p, hsa-miR-6890-3p, hsa-miR-6894-5p, hsa-miR-708-5p, hsa-miR-7106-5p, hsa-miR-7107-5p, hsa-miR-711, hsa-miR-7111-3p, hsa-miR-7112-5p, hsa-miR-7151-3p, hsa-miR-7154-3p, hsa-miR-7158-3p, hsa-miR-7160-5p, hsa-miR-7162-3p, hsa-miR-744-5p, hsa-miR-7515, hsa-miR-762, hsa-miR-765, hsa-miR-766-5p, hsa-miR-769-5p, hsa-miR-7853-5p, hsa-miR-7854-3p, hsa-miR-7977, hsa-miR-8057,
hsa-miR-8064, hsa-miR-8066, hsa-miR-8067, hsa-miR-8089, hsa-miR-8485, hsa-miR-892c-3p, hsa-miR-92a-3p, hsa-miR-92b-3p, hsa-miR-93-5p, hsa-miR-936, hsa-miR-942-5p, hsa-miR-943, hsa-miR-9500, hsa-miR-98-5p, hsa-miR-99a-5p

microRNA set: face morphogenesis (GO:0060325)
